Organism: Homo sapiens
Source: Enrichr library PFOCR Pathways 2023
Set type: genes read from a pathway figure of a published paper
Resource: https://pfocr.wikipathways.org/

Genes (29):
- FGF19 (fibroblast growth factor 19)
- FGFR3 (fibroblast growth factor receptor 3)
- FGF11 (fibroblast growth factor 11)
- SRC (SRC proto-oncogene, non-receptor tyrosine kinase)
- FGFR2 (fibroblast growth factor receptor 2)
- FGF9 (fibroblast growth factor 9)
- FGFR4 (fibroblast growth factor receptor 4)
- FGF8 (fibroblast growth factor 8)
- FGF15
- FGF20 (fibroblast growth factor 20)
- FGF2 (fibroblast growth factor 2)
- FGF16 (fibroblast growth factor 16)
- FGF13 (fibroblast growth factor 13)
- FGF17 (fibroblast growth factor 17)
- FGF10 (fibroblast growth factor 10)
- FGF18 (fibroblast growth factor 18)
- FGFRL1 (fibroblast growth factor receptor like 1)
- FGF7 (fibroblast growth factor 7)
- FGF22 (fibroblast growth factor 22)
- FGF5 (fibroblast growth factor 5)
- FGF4 (fibroblast growth factor 4)
- FGF6 (fibroblast growth factor 6)
- FGF1 (fibroblast growth factor 1)
- FGF12 (fibroblast growth factor 12)
- FGF3 (fibroblast growth factor 3)
- FGF23 (fibroblast growth factor 23)
- FGFR1 (fibroblast growth factor receptor 1)
- FGF14 (fibroblast growth factor 14)
- FGF21 (fibroblast growth factor 21)

Gene set: PMC4404315 F2
Study: PMC4404315
